ZNF264 (zinc finger protein 264)
Homo sapiens, ChEA3 tissue library, breast

Content: genes co-expressed with the factor in samples of this tissue

Co-expressed genes (300):
AGO3, ZNF562, ZNF154, CFLAR, ZNF844, MPV17L, LRIG2, ZNF506, FTO, ZNF383, ZNF445, ZNF891, RPS6KA5, SLC35E3, GABPB2, SMAD2, ATXN3, CHST12, ZNF814, RNF125, CA5A, ZNF713, ZNF677, ZNF8, ODF2L,
XPNPEP3, LRRC57, ZNF793, CYB5R5, ARID1B, ASPA, ZNF549, HLA-DQA1, ASB3, ZNF674, HELB, MTRFR, ZNF37BP, TRMT9B, ZNF280D, REL, INTU, CNKSR3, SBF2, GTF2IRD2, KLRD1, NOPCHAP1, ACOT11, WTIP, CSPG4P12,
SHPRH, MORC4, ZNF621, SLFN12L, HEMK1, RPAP2, FRK, HOOK3, IKZF3, SCAI, MTO1, N4BP2L2, CCDC30, APOL4, WDPCP, C2orf92, SFT2D2, NPIPB4, TVP23C, TOGARAM2, LPP, CLN5, ADCY2, ZNF667, PLEKHA5,
GK5, CA5B, ZNF519, MORN3, SZT2, FGF13, ICE2, SULT1B1, AAK1, SLC25A16, ARL10, MCF2L2, CROCCP3, TMEM212, NANOG, CCDC125, ZNF439, KPNA5, ZNF430, WDR31, NIBAN3, SAG, ANKRD36BP2, ALG11, MIPOL1,
DRAXIN, ZNF605, ZFP14, TMEM45A, SLC35A3, POLR1HASP, ST3GAL2, ZNF283, CYSLTR1, TCAF2, FBXL2, RP11-111M22.2, PHACTR4, ABCA9, RAD51D, TMEM192, GPR82, ZNF662, ZNF347, TCTN1, RSPH3, INPP5B, CCDC144A, OPA3, CYP3A5,
TCEANC2, ZNF611, NOL9, ZNF850, BLOC1S6, GALR1, ANGEL2, ZNF483, PEAK1, ZNF493, ZNF829, NPFFR1, DNAL1, TMEM236, ZNF225, RP11-124L9.2, CFAP69, YIPF4, CHST6, DAPK2, FAM241A, ZKSCAN3, IDO2, ANKRD44, ZNF471,
TBC1D32, HINFP, ZNF440, CACNB4, MAPKAPK5, ZSCAN30, CRYBB2P1, OLA1P3, C5AR2, PARP15, IRGQ, ZNF554, UNC80, RP11-169L17.3, ATP9B, FAM227A, CNR2, ZNF766, ZNF528, CASP10, KIF6, ZNF70, CCDC158, ZNF556, STARD9,
C2orf81, ABHD18, METTL2B, EYS, ZNF546, ORAI2, ZNF37A, SPATA6L, SPEF2, HSD17B2, RP11-153M7.3, PLCXD1, ADAM32, TRIM22, LYRM7, CCDC122, C4orf36, ZNF785, ZNF587, ATM, RP11-307A17.2, CDKL5, LINC02210, HYKK, GANC,
NPAP1, ABRAXAS1, CYB5R4, TIGD1, ORC4, RILPL2, LAIR1, PIK3C3, THAP6, DDX25, ATP6V0A2, KANSL1, LRRC2, SLC16A10, ALPK1, PSPN, ZBTB25, ZNF665, MYLK3, PPP5D1P, DELEC1, STK33, DACT3, TMEM67, NMNAT1,
BMS1P1, GSG1, LCLAT1, RASEF, ATP10B, ATP6AP1L, ZNF397, ASTN2, DCDC1, ZNF774, SNX29P2, SYNE1, FCRL5, TOR1AIP2, ZNF419, ZNF765, POU5F2, POLR2J3, PCDHA4, ERVW-1, L3MBTL1, ZNF670-ZNF695, HTN1, ZNF470, GTF2IP7,
ZBTB20, ABCC9, SCN3B, RP11-455G16.1, EFHC1, GYG2P1, SLC7A14, C8orf34, CECR7, KIR3DX1, AL023806.1, PIAS2, DBT, SCAND2P, IRAK1BP1, CFAP54, LRCH3, C2CD3, INO80C, FAM153B, KCNC4, AP4S1, PEX26, PPIP5K2, RASGRP3,
MSH5, CFAP221, ZNF396, RP11-568K15.1, RILPL1, UBN2, ZNF568, GARRE1, SLC6A20, SLC27A5, COL28A1, GOLGA2P5, C4BPB, VPS53, RP11-10O17.1, TLCD2, B4GALNT2, XKR9, ATP1A4, ACBD7, TCF23, AKR1B15, SLC4A5, TMEM106A, PRND
